Organism: Mus musculus
Source: Alliance of Genome Resources disease annotations
Evidence codes: IEA electronic annotation

Associated genes (1):
- Il12b (interleukin 12b): implicated via orthology, IEA based on IL12B (Hsa)

Disease: immunodeficiency 29
A primary immunodeficiency disease characterized by undetectable IL12B secretion by leukocytes and increased susceptibility to intracellular bacterial infections that has material basis in homozygous or compound heterozygous mutation in the IL12B gene on chromosome 5q33.3.
Identifier: DOID:0111950
Synonyms: IL12B deficiency; IMD29; immunodeficiency 29, mycobacteriosis; Mendelian susceptibility to mycobacterial diseases due to complete IL12B deficiency; Mendelian susceptibility to mycobacterial diseases due to complete interleukin 12B deficiency; MSMD due to complete IL12B deficiency
Parent terms: is a autosomal recessive disease; is a primary immunodeficiency disease
